intracellular sodium-activated potassium channel activity
Xenopus tropicalis, Gene Ontology annotations

Enables the transmembrane transfer of potassium by a channel that opens in response to stimulus by a sodium ion or ions. Transport by a channel involves facilitated diffusion of a solute (by an energy-independent process) involving passage through a transmembrane aqueous pore or channel, without evidence for a carrier-mediated mechanism. Sodium activated potassium channels have distinctive properties, including a large single channel conductance, subconductance states, and a block of single channel currents at positive potentials, similar to inward rectification.

Identifier: GO:0005228
Synonyms: intracellular sodium activated potassium channel activity
Parent terms: is a potassium channel activity; is a monoatomic ion-gated channel activity; is a ligand-gated monoatomic cation channel activity
Aspect: molecular function
Evidence codes: IBA biological aspect of ancestor

Genes annotated directly (3):
- kcnt1 (potassium channel, sodium activated subfamily T, member 1): enables, IBA
- kcnt2 (potassium channel, sodium activated subfamily T, member 2): enables, IBA
- kcnt2l (potassium channel, sodium activated subfamily T, member 2 like): enables, IBA
